# THIABENDAZOLE

Organism: Homo sapiens
Source: DGIdb

Targets (6):
- BRCA1 (BRCA1 DNA repair associated): DTC
- CYP1A2 (cytochrome P450 family 1 subfamily A member 2): DTC
- SMN1 (survival of motor neuron 1, telomeric): DTC
- SMN2 (survival of motor neuron 2, centromeric): DTC
- HSPA4 (heat shock protein family A (Hsp70) member 4): NCI
- AHR (aryl hydrocarbon receptor): DTC
